Organism: Homo sapiens
Source: miEAA, miRWalk GO mature

microRNAs (22):
hsa-miR-92a-3p hsa-miR-181a-5p hsa-miR-140-5p hsa-miR-615-3p hsa-let-7a-5p hsa-miR-1-3p hsa-miR-30a-5p hsa-miR-26b-5p hsa-miR-29b-3p hsa-miR-449b-5p hsa-miR-24-3p hsa-miR-433-3p hsa-miR-34a-5p hsa-miR-149-5p hsa-miR-17-5p hsa-miR-449a hsa-miR-671-5p hsa-miR-22-3p hsa-miR-365a-3p hsa-miR-30c-5p hsa-miR-335-5p hsa-miR-145-5p

microRNA set: GO0046970 nad dependent histone deacetylase activity h4 k16 specific
